Compound: PD179488
Species: Homo sapiens
Database: Probes & Drugs

Targets (4):
- OPRL1 (opioid related nociceptin receptor 1): cellular pActivity 5.94
- OPRK1 (opioid receptor kappa 1): cellular pActivity 5.04
- OPRD1 (opioid receptor delta 1): cellular pActivity 4.75
- OPRM1 (opioid receptor mu 1): cellular pActivity 5.05
